# inferior temporal gyrus, right, bank of mts

Organism: Homo sapiens
Source: Harmonizome dataset Allen Brain Atlas Adult Human Brain Tissue Gene Expression Profiles
Set type: tissue
Association: gene-tissue associations by differential expression of gene across tissues
Measurement: gene expression by microarray

High expression (162):
FREM3, TWIST1, HDGFL3, CHIT1, ZNF425, BMS1P12, HTR3B, SLC22A10, ADNP2, AKAP7, VPS37B, NNT, DYRK1A, GNB1, RGR, IP6K1, COA7, TNFRSF11A, HCCS, SAP130, C12orf42, LYPD8, FAM20B, CDC6, ACVR1B,
REXO4, AFAP1, ATP9A, GNAQ, FEM1B, FERRY3, BTBD1, POMK, COQ7, CSPG5, WASL, CYP1B1-AS1, MSX1, HS6ST1, GSG1, RMI2, YAF2, HHIPL1, XPO7, SPRED1, PPP1R9B, MET, ARL15, CXCL11, LARS2,
SPMIP2, ABCC12, CRYBG1, TMOD2, MGP, SPIRE1, CLDN10, LMBRD2, AREG, NPM3, LIPH, CXCL14, LSP1, ANAPC1, MRPL44, OR2A5, LOC100130811, MERTK, GRIN3A, NF1, VPS37C, CLASP2, TEKT2, HDIP1, MAZ,
TNPO2, TMEM200C, LCN15, XYLT1, NEK2, STX1B, BRI3BP, TMEM170B, HMGA1, PRTN3, FAM110C, MAL2, EEIG2, ARNT2, PRR14L, PHLPP2, RBBP8NL, NKD2, LINC00663, UBQLNL, PITPNM3, RNF11, TSFM, C1R, LINC00622,
LBX1, NPPA, TNNT1, PID1, WDR86-AS1, PCDHAC2, GGA3, CDC42EP5, EAF2, DUXAP10, NRXN1, CYP21A2, C3orf52, GRPR, ACACA, ZNF436, PKD2L1, ALG13, KIAA0513, YLPM1, MED4, BCL2L2, TLCD1, H4C11, VDR,
PCDHA3, CYB5D1, NTRK2, LOC100132304, DMXL2, SNAI3-AS1, SYT7, ZNRF1, PDE7B, DUSP5P1, LINGO2, SPATA31C1, YY1P2, ARHGAP11A, NBL1, TIMM8A, PHF14, MACIR, RAPGEF4, GLYR1, ARL9, FILIP1L, CDK5R1, USP46, NANOS3,
GID4, EMX2, EXD1, POLR3A, FZD8, PCDH1, DCDC2, TTC9B, SHANK2, ASTN1, MUCL1, TFRC

Low expression (364):
SYVN1, MED12, RELA, SLC16A4, SFXN2, WDR5B, PNPLA5, PLOD1, STKLD1, TMEM129, NBEAL2, NUP210, TBC1D3P5, RIPK3, GIMAP5, SNHG17, NBPF1, SERHL, AQP6, SMARCD2, HBEGF, KRTAP10-1, SCAMP4, DIABLO, NAP1L4,
ZBED3, ARID4B, HPS1, HLA-DPA1, CXorf38, HSD17B7P2, CYP2D7, GOLGA4, WBP1L, NUP188, PSMC3IP, RELT, SRSF3, CFAP97, TPRA1, FRA10AC1, SYNGR2, OIP5, LOC339059, TMEM214, SNAPC1, PSMA2, CD300A, ATOSA, YIPF6,
TMEM87A, LOC284825, ZFPL1, MYL3, RCE1, GRIN3B, SELENOS, MGC27382, NADSYN1, MTMR11, FADD, RNF185, ZNF430, ACTL6A, KRTAP10-5, POMT1, NAA60, HLA-DRB1, GTF2IRD1, CSN1S1, LOC100506282, UVSSA, PLEKHG4, DCAF13P3, PPP1R3B,
SOCS6, APOA4, DICER1, NAGS, RPL19, DEFB123, CCDC17, ZSCAN2, TMCC2, PHF1, TEKT3, NHLH1, TRIM47, PODN, C4A, PLP2, RPA1, POM121L12, FERMT3, NAT9, L3MBTL2, CNPPD1, PDCL, KRT32, METTL17,
POGLUT1, ZNG1A, TMBIM4, HOXC4, TPT1-AS1, PPBP, NUDT13, ABHD12, CLN5, PSMB11, GORASP1, NUB1, TRIM62, SYCE2, FHIP2B, TFAMP1, GALNT3, TCEANC, CLK3, EEF1B2, SCRN2, PNPLA2, OSBPL2, IL10RB, LOC401357,
GLYAT, NLRC5, GNRH1, LCE6A, CLIP4, HAUS4, CDH26, OXA1L, ZIC1, SBDS, SRSF6, CYB561A3, CNNM3, CERS2, TNS2, HLA-DRA, MICA, DUT, PPP1CC, MAP4K1, HIF1A, MUTYH, ARFIP1, SLC4A5, SPACA3,
FLNB, MTHFSD, SLC43A3, OR1D2, ITGB2, CICP22, TFG, MAB21L2, CCDC9B, BRAT1, SWT1, IST1, MFSD2A, RBM3, HLA-DMB, TNPO1, NUBP2, EEF1A1P12, HERC2P4, HOMEZ, PKLR, SDF4, SBSN, HDHD3, TYMS,
TCIRG1, DHRS4L1, TTC17, PKN1, SMG9, DSCR10, CLN3, TTC32, CFI, QSOX1, PSMC5, PRIMPOL, USP47, ACAA1, CARF, TMEM41B, RNF114, BTN2A1, IRAK4, ERICH4, CEP85, ALX3, VEGFD, ANP32B, PLAT,
HLA-G, LMNA, ANXA5, PLA2G1B, MAPKAPK2, PREB, SMA4, ARIH2, SLC2A11, OFD1, SELENOP, XIRP1, HLA-H, NPAS4, C2orf76, SGK1, FLYWCH2, SPG21, ECEL1, AQP1, CYP27A1, CLIC1, ZNF345, MRPS35, DLK1,
LMNB2, DDIT3, RNF166, PDCD4, CCDC142, KRTAP5-8, FBXO15, PXDC1, RBM39, DDX56, ADPGK, DCAF1, TTC7A, TMEM80, SEL1L, RWDD4, ARFGAP2, INTS9, NME8, CD151, HADHA, CAPS, OR5T3, LSS, ITPRIP,
MINDY1, TFF2, CTTN, RPS27L, DDX11L2, HLA-C, POLR1F, LOC283701, CHD4, IL11RA, SLC25A35, DDX11, GADD45B, RBPJP6, MLLT1, CCDC7, CKS1B, ESCO1, GALNS, TREM2, UCKL1, CD82, SLC35B2, CREB3L4, MS4A4A,
PDPN, KRTAP10-3, PRIMA1, SGCE, ARHGAP22, ZNF282, HLA-DOA, GNPTG, LINC00265, TMEM179B, UGT2B17, SLC30A6, WDR91, MSTO1, GCN1, HPX, CEP97, SART3, CRTC3, ITGB5, CATSPERT, RAPGEF6, TBC1D9B, TSGA10IP, IZUMO2,
PCED1A, EEF1A1, EVA1C, INTS13, HLTF, TAP1, INPP1, RNF222, BTF3, USP16, KRTAP12-2, MCM5, SENP6, C5orf15, HYAL2, CEP170, GHSR, POLL, BUB3, PRPS1L1, CDIPTOSP, HLA-B, ZNF761, HLA-DPB1, CD163,
ACAD11, WEE2-AS1, LPAR2, BOK, NCR2, AK2, USP54, NBR1, UBA7, MTF1, TRAF4, DNAH10, PBLD, GINS4, SLC66A1, PACS2, RPGR, GAPDH, LINC01061, PRCP, SEC24B, AIDA, BSCL2, TMEM222, LMF2,
GLTPD2, MMUT, RBCK1, TNF, DCLRE1B, CASP2, TAGAP, HAUS6, SLC25A39, TIMM21, NCAPD3, SRP54, TBL3, ZP1
